Organism: Homo sapiens
Source: Enrichr library Virus-Host PPI P-HIPSTer 2020
Set type: human proteins that interact, or are predicted to interact, with a virus or viral protein
Resource: http://phipster.org/

Genes (75):
ANKRD36B, ANKK1, ANKRD63, ANK3, ANKRD65, ASB13, ACAP2, ANKEF1, SRC, INVS, STAT1, TANC2, PPP1R16A, TUBA1A, TRPA1, RBPJ, ANKRD18B, ILK, CASP3, TRPC7, ANKRD35, RNASEL, ANKRD66, ANKRD39, ASB11,
PPP1R12B, AGAP1, ASB5, CDK2, CSNK2A1, ASB12, PPP1R16B, NFKB1, ANKRD44, A8MYG8, ANKRD60, GSK3B, GRB2, DAPK1, EGFR, ESPN, ANKFY1, TANC1, VARS1, POTEH, TUBB4B, ASB3, PRICKLE1, PPP1R12A, CDKN2A,
BCL3, BRCA1, KIDINS220, ANKS4B, ANKRD20A3P, ANKRD20A2P, MIB2, PLK1, NOTCH1, BARD1, ANKRD49, FEM1C, ANKRD28, TNNI3K, TNKS2, HACE1, TRIM28, TUBB2A, ANKRD52, ASB18, POTEM, GABPB1, STAT3, CASKIN1, ANKIB1

Set: Horsepox virus HSPV020c (Ankyrin-like protein; Provisional)
